Relations of Homo sapiens NDN in MSigDB transcription factor motif sets, through Pathway Commons

NDN has its expression controlled by CEBPA; ELK1; GABPA; GABPB2; IRF1; IRF2; NR1H4; NRF1; PAX4; SP1; SPI1.